microRNA set: sperm connecting piece (GO:0097224)
Species: Homo sapiens
Database: miEAA, GO Annotations indirect mature

microRNAs (160):
hsa-miR-6760-3p, hsa-miR-8060, hsa-miR-6771-3p, hsa-miR-6867-5p, hsa-miR-7-2-3p, hsa-miR-4690-3p, hsa-miR-520e-3p, hsa-miR-302b-3p, hsa-miR-519d-3p, hsa-miR-4472, hsa-miR-6818-3p, hsa-miR-4433b-5p, hsa-miR-4516, hsa-miR-4726-3p, hsa-miR-6516-5p, hsa-miR-511-3p, hsa-miR-302d-3p, hsa-miR-2116-3p, hsa-miR-7977, hsa-miR-4723-5p, hsa-miR-216a-5p, hsa-miR-150-5p, hsa-miR-6859-5p, hsa-miR-4772-3p, hsa-miR-3652,
hsa-miR-4753-3p, hsa-miR-4784, hsa-miR-5571-5p, hsa-miR-373-3p, hsa-miR-6787-3p, hsa-miR-1273h-3p, hsa-miR-93-5p, hsa-miR-6870-5p, hsa-miR-1208, hsa-miR-4525, hsa-miR-335-5p, hsa-miR-6508-5p, hsa-miR-548as-3p, hsa-miR-342-5p, hsa-miR-24-3p, hsa-miR-3125, hsa-miR-3135b, hsa-miR-4284, hsa-miR-372-3p, hsa-miR-4713-5p, hsa-miR-3916, hsa-miR-1234-3p, hsa-miR-1185-5p, hsa-miR-5698, hsa-miR-532-3p,
hsa-miR-4434, hsa-miR-4731-5p, hsa-miR-3650, hsa-miR-20b-5p, hsa-miR-6812-5p, hsa-miR-4275, hsa-miR-4789-3p, hsa-miR-1275, hsa-miR-7702, hsa-miR-5589-5p, hsa-miR-526b-3p, hsa-miR-6736-3p, hsa-miR-504-3p, hsa-miR-122-5p, hsa-miR-8057, hsa-miR-6764-5p, hsa-miR-7109-3p, hsa-miR-6819-5p, hsa-miR-208b-5p, hsa-miR-5010-5p, hsa-miR-5703, hsa-miR-26b-5p, hsa-miR-6766-5p, hsa-miR-8063, hsa-miR-520h,
hsa-miR-502-5p, hsa-miR-6800-3p, hsa-miR-6124, hsa-miR-106a-5p, hsa-miR-767-3p, hsa-miR-6809-3p, hsa-miR-4664-5p, hsa-miR-4463, hsa-miR-4771, hsa-miR-4665-5p, hsa-miR-92a-2-5p, hsa-miR-6840-3p, hsa-miR-3124-3p, hsa-miR-4272, hsa-miR-302c-3p, hsa-miR-302a-3p, hsa-miR-7109-5p, hsa-miR-3140-3p, hsa-miR-1-3p, hsa-miR-1228-3p, hsa-miR-1915-3p, hsa-miR-6890-3p, hsa-miR-3679-5p, hsa-miR-7107-5p, hsa-miR-124-3p,
hsa-miR-7106-5p, hsa-miR-4643, hsa-miR-520g-3p, hsa-miR-6726-3p, hsa-miR-186-3p, hsa-miR-3678-3p, hsa-miR-466, hsa-miR-143-5p, hsa-miR-4694-5p, hsa-miR-520f-5p, hsa-miR-6499-3p, hsa-miR-4430, hsa-miR-520b-3p, hsa-miR-1915-5p, hsa-miR-20a-5p, hsa-miR-6825-5p, hsa-miR-6747-5p, hsa-miR-6841-3p, hsa-miR-4496, hsa-miR-520d-3p, hsa-miR-130b-5p, hsa-miR-520a-3p, hsa-miR-548p, hsa-miR-297, hsa-miR-8067,
hsa-miR-7158-5p, hsa-miR-4651, hsa-miR-7111-5p, hsa-miR-583, hsa-miR-574-5p, hsa-miR-3150b-3p, hsa-miR-17-5p, hsa-miR-106b-5p, hsa-miR-4447, hsa-miR-339-5p, hsa-miR-5685, hsa-miR-7-1-3p, hsa-miR-512-3p, hsa-miR-520c-3p, hsa-miR-6756-5p, hsa-miR-223-5p, hsa-miR-3166, hsa-miR-625-5p, hsa-miR-4641, hsa-miR-3116, hsa-miR-3941, hsa-miR-6737-5p, hsa-miR-4672, hsa-miR-4670-3p, hsa-miR-4646-3p,
hsa-miR-608, hsa-miR-651-3p, hsa-miR-586, hsa-miR-7155-5p, hsa-miR-208a-5p, hsa-miR-370-3p, hsa-miR-567, hsa-miR-1304-3p, hsa-miR-302e, hsa-miR-765
